GO term: molybdenum cofactor guanylyltransferase activity
Species: Escherichia coli K-12
Database: Gene Ontology annotations
Description: Catalysis of the reaction GTP + molybdenum cofactor = diphosphate + guanylyl molybdenum cofactor.
Identifier: GO:0061603
Parent terms: is a guanylyltransferase activity
Aspect: molecular function
Evidence codes: IDA direct assay; IEA electronic annotation

Genes annotated directly (1):
- mobA (molybdenum cofactor guanylyltransferase): enables, IDA PMID:21081498; IEA
